protein insertion into mitochondrial outer membrane
Bos taurus, Gene Ontology annotations

The process comprising the insertion of proteins from outside the organelle into the mitochondrial outer membrane, mediated by large outer membrane translocase complexes.

Identifier: GO:0045040
Synonyms: mitochondrial outer membrane protein import; protein import into mitochondrial outer membrane; protein transport into mitochondrial outer membrane
Parent terms: is a outer mitochondrial membrane organization; is a protein insertion into mitochondrial membrane
Child terms with annotated genes: alpha helical protein insertion into mitochondrial outer membrane (1)
Aspect: biological process
Evidence codes: IBA biological aspect of ancestor; IEA electronic annotation; ISS sequence or structural similarity

Genes annotated directly (3):
- MTX1 (metaxin 1): involved in, IBA
- MTCH2 (mitochondrial carrier 2): involved in, ISS; IEA
- SAMM50 (SAMM50 sorting and assembly machinery component): involved in, IBA
